# dilated cardiomyopathy 2L

Organism: Homo sapiens
Source: Rat Genome Database disease ontology annotations
Evidence codes: IAGP association of genotype and phenotype

A dilated cardiomyopathy that has material basis in homozygous or compound heterozygous mutation in the LDB3 gene on chromosome 10q23.2.

Genes annotated directly (1):
- LDB3 (LIM domain binding 3): IAGP from ClinVar; IAGP from OMIM; IAGP from ClinVar PMID:25741868; 1 more

Identifier: DOID:0061416
Synonyms: CMD2L; Dilated Cardiomyopathy 2L
Parent terms: is a autosomal recessive disease; is a dilated cardiomyopathy
